# regulation of granulocyte chemotaxis

Organism: Xenopus tropicalis
Source: Gene Ontology annotations
Aspect: biological process
Evidence codes: IBA biological aspect of ancestor

Any process that modulates the rate, frequency or extent of granulocyte chemotaxis. Granulocyte chemotaxis is the movement of a granulocyte in response to an external stimulus.

Genes annotated directly (1):
- camk1d (calcium/calmodulin dependent protein kinase ID): involved in, IBA

Further genes annotated to more specific terms (2):
akirin1, cmklr1

Identifier: GO:0071622
Parent terms: is a regulation of leukocyte chemotaxis
Regulates: regulates granulocyte chemotaxis
Child terms with annotated genes: positive regulation of macrophage chemotaxis (2)
